# Epithelial cell, Ovary, Ovarian Cancer

Organism: Mus musculus
Source: CellMarker 2.0
Tissue: Ovary
Condition: Ovarian Cancer

Marker genes (1):
- Cdh1 (cadherin 1): review (PMID 31534498)

Cell Ontology: CL:0000066
Papers: Multi-omics profiling reveals key signaling pathways in ovarian cancer controlled by STAT4. Theranostics 2019 (PMID 31534498)
